Organism: Homo sapiens
Source: miEAA, GO Annotations indirect mature

microRNAs (44):
- hsa-miR-521
- hsa-miR-16-5p
- hsa-miR-124-3p
- hsa-miR-4789-5p
- hsa-miR-563
- hsa-miR-328-3p
- hsa-miR-335-5p
- hsa-miR-144-3p
- hsa-miR-1180-3p
- hsa-miR-544a
- hsa-miR-1261
- hsa-miR-4802-5p
- hsa-miR-1268a
- hsa-miR-758-5p
- hsa-miR-1-3p
- hsa-miR-770-5p
- hsa-miR-6077
- hsa-miR-3133
- hsa-miR-17-5p
- hsa-miR-186-5p
- hsa-miR-92a-3p
- hsa-miR-615-3p
- hsa-miR-192-5p
- hsa-miR-935
- hsa-miR-7-5p
- hsa-miR-4477a
- hsa-miR-26b-5p
- hsa-miR-21-5p
- hsa-miR-126-5p
- hsa-miR-215-5p
- hsa-miR-26a-5p
- hsa-miR-3688-3p
- hsa-miR-380-5p
- hsa-miR-4653-3p
- hsa-miR-4645-3p
- hsa-miR-877-3p
- hsa-miR-6514-5p
- hsa-miR-7852-3p
- hsa-miR-1226-3p
- hsa-miR-2276-3p
- hsa-miR-4790-3p
- hsa-miR-6738-3p
- hsa-miR-15b-5p
- hsa-miR-4772-3p

microRNA set: transcription-coupled nucleotide-excision repair (GO:0006283)
